dynactin complex
Schizosaccharomyces pombe, Gene Ontology annotations

A 20S multiprotein assembly of total mass about 1.2 MDa that activates dynein-based activity in vivo. A large structural component of the complex is an actin-like 40 nm filament composed of actin-related protein, to which other components attach.

Identifier: GO:0005869
Parent terms: is a microtubule associated complex; part of actin cytoskeleton
Aspect: cellular component
Evidence codes: IBA biological aspect of ancestor; IEA electronic annotation; IPI physical interaction; NAS non-traceable author statement; TAS traceable author statement

Genes annotated directly (5):
- mug5 (protein mug5): part of, IPI with arp1 PMID:25736293; NAS PMID:25736293
- jnm1 (dynactin complex subunit dynamitin): part of, IPI with arp1 PMID:25736293; NAS PMID:25736293; IEA; IBA
- arp1 (centractin family actin-like protein Arp1): part of, IPI with jnm1 PMID:25736293; NAS PMID:25736293; IBA; IEA
- arp10 (actin-like protein Arp10): part of, IBA
- ssm4 (dynactin microtubule-binding subunit, p150-Glued Ssm4): part of, TAS PMID:15509865; NAS PMID:25736293
